Relations of Homo sapiens PIK3C2B in curated interaction databases, through Pathway Commons

PIK3C2B interacts with ATG16L1 (BioGRID) [PMID 37689310]; CEP135 (BioGRID) [PMID 34079125]; CLTC (IntAct) [PMID 35044719]; CRK (BioGRID) [PMID 19380743]; CYLD (BioGRID) [PMID 27591049]; DISC1 (IntAct) [PMID 31413325]; EGFR (IntAct/BioGRID/HPRD) [PMID 10805725, 11533253, 24658140, 25402006, 31959764, 31980649]; ENTREP1 (IntAct) [PMID 34927784]; ERBB2 (IntAct/HPRD) [PMID 10805725]; ESR2 (BioGRID) [PMID 29509190]; FAN1 (IntAct/BioGRID) [PMID 26496610]; FASN (BioGRID) [PMID 26344197]; FGFR4 (IntAct/BioGRID) [PMID 35384245]; GRB2 (IntAct/BioGRID/HPRD) [PMID 11533253, 17474147, 19380743, 21706016, 28514442, 31980649 and 1 more]; H2BC18 (IntAct/BioGRID) [PMID 30021884]; HNRNPH1 (BioGRID) [PMID 26760575]; ITSN1 (BioGRID) [PMID 22558309]; ITSN2 (BioGRID) [PMID 22558309]; KLHL2 (IntAct/BioGRID) [PMID 28514442, 33961781]; LAMTOR1 (BioGRID) [PMID 34079125]; LTK (HPRD) [PMID 8084603]; MIB1 (BioGRID) [PMID 31462741]; NCK1 (IntAct) [PMID 17474147]; NTRK1 (BioGRID) [PMID 25921289]; NUP153 (IntAct) [PMID 35044719].
PIK3C2B interacts with PDGFRB (IntAct/HPRD) [PMID 10805725]; PIK3R1 (IntAct) [PMID 17474147]; RAB4A (BioGRID) [PMID 34079125]; SF1 (IntAct) [PMID 26420826]; SFN (IntAct/BioGRID) [PMID 15778465, 36931259]; SH3YL1 (IntAct/BioGRID) [PMID 28514442, 33961781]; SHC1 (BioGRID) [PMID 11533253]; SQSTM1 (BioGRID) [PMID 34079125]; TOP3B (BioGRID) [PMID 35748872]; TRIM25 (BioGRID) [PMID 29117863]; TRIM27 (IntAct/BioGRID) [PMID 22128329]; TRIM67 (BioGRID) [PMID 36215168]; UBC (BioGRID) [PMID 28190767]; VCP (BioGRID) [PMID 23383273]; VIRMA (BioGRID) [PMID 29507755]; XPO1 (BioGRID) [PMID 26673895]; YWHAB (IntAct/BioGRID) [PMID 28514442, 33961781, 36931259]; YWHAE (IntAct/BioGRID) [PMID 35271311, 36931259]; YWHAG (IntAct/BioGRID) [PMID 28514442, 33961781, 36931259]; YWHAH (IntAct/BioGRID) [PMID 28514442, 33961781, 36931259]; YWHAQ (IntAct/BioGRID) [PMID 15161933, 28514442, 33961781, 36931259]; YWHAZ (IntAct/BioGRID) [PMID 15161933, 28514442, 33961781, 35271311, 36931259].
PIK3C2B is in a complex with EGFR (CORUM) [PMID 10805725]; ERBB2 (CORUM) [PMID 10805725]; PIK3C2A (CORUM) [PMID 10805725].